iModulon: KipR iModulon
Species: Bacillus subtilis 168
Database: iModulonDB, dataset modulome
Regulator: KipR
Category: Misc. Metabolism
Overlap with the known regulon: precision 100%, recall 100%
Method: independent component analysis of an RNA expression compendium
Expression variance explained: 0.33%

Member genes:
- pxpA (BSU_04050): subunit of 5-oxoprolinase [Function unknown]
- ycsG (BSU_04060): unknown [Inorganic ion transport and metabolism]
- ycsI (BSU_04070): unknown [Function unknown]
- pxpB (BSU_04080): subunit of 5-oxoprolinase, inhibitor of [[protein|B29CAD04FB89ACC482EFCD29D50EDDA19145CAA2]] [Amino acid transport and metabolism]
- pxpC (BSU_04090): subunit of 5-oxoprolinase, antagonist of [SW|KipI] [Amino acid transport and metabolism]
- kipR (BSU_04100): transcriptional regulator [Transcription]
- lipC (BSU_04110): spore coat phospholipase B [Amino acid transport and metabolism]
